# Survival

Organism: Homo sapiens
Source: Harmonizome dataset dbGAP Gene-Trait Associations
Set type: trait
Association: gene-trait associations curated from genetic association studies
Measurement: genetic association by data aggregation from genome-wide association and other genetic association studies

Time of survival is an information entity which is about the length of time a material entity has survived after some adverse event, such as infection from a disease. (Experimental Factor Ontology, EFO_0000714)

Genes (10):
SPAG16, TCF4, ITGA11, DGKI, CNTNAP2, CPEB3, LPCAT2, NPAS3, MAP7, DNAH6
